recycling endosome membrane
Rattus norvegicus, Gene Ontology annotations

The lipid bilayer surrounding a recycling endosome.

Identifier: GO:0055038
Parent terms: is a endosome membrane; part of recycling endosome
Aspect: cellular component
Evidence codes: EXP inferred from experiment; IBA biological aspect of ancestor; IDA direct assay; IEA electronic annotation; IMP mutant phenotype; ISO sequence orthology; ISS sequence or structural similarity

Genes annotated directly (29):
- Pigr (polymeric immunoglobulin receptor): located in, IDA PMID:10468577
- Stx12 (syntaxin 12): located in, EXP PMID:20098723; EXP PMID:30962439; EXP PMID:9553086; IEA
- Abhd17a (abhydrolase domain containing 17A, depalmitoylase): located in, IDA PMID:27307232; IEA
- Abcb11 (ATP binding cassette subfamily B member 11): located in, EXP PMID:11113123; IMP PMID:15121884; IEA
- Gripap1 (GRIP1 associated protein 1): located in, EXP PMID:20098723; IEA
- Nsg1 (neuronal vesicle trafficking associated 1): located in, IDA PMID:12070131; IEA
- Scamp4 (secretory carrier membrane protein 4): is active in, IBA
- Gria1 (glutamate ionotropic receptor AMPA type subunit 1): located in, IDA PMID:15456832; IEA
- Gga3 (golgi associated, gamma adaptin ear containing, ARF binding protein 3): located in, EXP PMID:26446845; IEA
- Tfrc (transferrin receptor): located in, IDA PMID:10468577
- Ehd2 (EH-domain containing 2): is active in, IBA | located in, ISS; IEA; ISO
- Snx18 (sorting nexin 18): is active in, IEA; ISO
- Ntrk1 (neurotrophic receptor tyrosine kinase 1): located in, EXP PMID:26446845; IEA
- Ehd3 (EH-domain containing 3): is active in, IBA | located in, ISS; IEA; ISO
- Washc1 (WASH complex subunit 1): located in, ISS; IEA
- Cftr (CF transmembrane conductance regulator): located in, ISS; IEA
- Syt11 (synaptotagmin 11): located in, EXP PMID:26589353; IEA; ISO
- Micall1 (MICAL-like 1): located in, ISS; ISO
- Abhd17b (abhydrolase domain containing 17B, depalmitoylase): located in, EXP PMID:27307232; IEA; ISO
- Zfyve27 (zinc finger FYVE-type containing 27): located in, IDA PMID:17082457; IEA
- Ehd1 (EH-domain containing 1): is active in, IBA | located in, EXP PMID:23572513; ISS; IEA; ISO
- Slc9a3 (solute carrier family 9 member A3): located in, IDA PMID:9442041; IEA; ISO
- Pdlim4 (PDZ and LIM domain 4): located in, EXP PMID:15456832; IEA
- Scamp1 (secretory carrier membrane protein 1): is active in, IBA | located in, ISS; IEA; ISO
- Arf6 (ARF GTPase 6): is active in, IBA | located in, EXP PMID:26446845; ISS; IEA; ISO
- Abhd17c (abhydrolase domain containing 17C, depalmitoylase): located in, EXP PMID:27307232; IEA
- Rab4a (RAB4A, member RAS oncogene family): located in, EXP PMID:20098723; IEA
- Stx6 (syntaxin 6): located in, EXP PMID:30962439; IEA
- Ldlr (low density lipoprotein receptor): located in, IDA PMID:10468577

Genes annotated directly: located in, ISO (14):
Atp13a4 Atp9a Baiap3 Clcn3 Cmtm6 Insr Lztr1 Mcoln2 Mtmr4 Ndrg1 Rac1 Slc9b2 Stx11 Vps13b

Genes annotated directly: is active in, IBA | located in, IEA; ISO (5):
- Ehd4 (EH-domain containing 4)
- Rab17 (RAB17, member RAS oncogene family)
- Rab11fip4 (RAB11 family interacting protein 4)
- Scamp5 (secretory carrier membrane protein 5)
- Scamp2 (secretory carrier membrane protein 2)

Genes annotated directly: located in, IEA; ISO (19):
Rab11fip3, Slc30a10, Rap2a, Vti1b, Atp13a3, Clip3, Sorcs2, Slc26a7, Fzd7, Atp11b, Pacsin2, Rap2c, Nme4, Slc9a7, Zdhhc2, Wipi1, Atp11c, Entrep1, Cd274

Genes annotated directly: located in, IEA (5):
Rab11fip5 Acap1 Syt5 Rab11fip2 Rffl

Genes annotated directly: located in, ISS; IEA; ISO (25):
- Atg9a (autophagy related 9A)
- Bok (BCL2 family apoptosis regulator BOK)
- Clcn4 (Cl-/H+ antiporter 4)
- Dync1li1 (dynein cytoplasmic 1 light intermediate chain 1)
- Inpp4a (inositol polyphosphate-4-phosphatase type I A)
- Lamp5 (lysosome associated membrane protein 5)
- Neu3 (neuraminidase 3)
- Rab10 (RAB10, member RAS oncogene family)
- Rab11a (RAB11a, member RAS oncogene family)
- Rab11b (RAB11B, member RAS oncogene family)
- Rab12 (RAB12, member RAS oncogene family)
- Rab13 (RAB13, member RAS oncogene family)
- Rab8a (RAB8A, member RAS oncogene family)
- Rap2b (RAP2B, member of RAS oncogene family)
- Slc11a2 (solute carrier family 11 member 2)
- Slc1a1 (solute carrier family 1 member 1)
- Slc31a1 (solute carrier family 31 member 1)
- Slc36a2 (solute carrier family 36 member 2)
- Slc39a4 (solute carrier family 39 member 4)
- Slc9a5 (solute carrier family 9 member A5)
- Slc9a6 (solute carrier family 9 member A6)
- Slc9a9 (solute carrier family 9 member A9)
- Sorl1 (sortilin related receptor 1)
- Tpcn1 (two pore segment channel 1)
- Vamp3 (vesicle-associated membrane protein 3)

Shown not to apply (1):
- Micall1 : located in, ISO
